Organism: Nakaseomyces glabratus CBS 138
Source: Gene Ontology annotations
Aspect: biological process
Evidence codes: IEA electronic annotation

Genes annotated directly (1):
- CAGL0J01507g: acts upstream of or within, IEA

GO term: attachment of meiotic spindle microtubules to meiosis II kinetochore
The cellular process in which spindle microtubules become physically associated with the proteins making up the kinetochore complex in meiosis II. During meiosis II sister kinetochores are situated facing opposite spindle poles and bipolar attachment of the sister chromosomes to the spindle occurs.
Identifier: GO:0051456
Parent terms: is a attachment of meiotic spindle microtubules to kinetochore; part of meiotic metaphase II chromosome alignment
